microRNA set: embryonic skeletal limb joint morphogenesis (GO:0036023)
Species: Mus musculus
Database: miEAA, GO Annotations indirect mature

microRNAs (11):
mmu-miR-155-5p, mmu-miR-17-5p, mmu-miR-185-5p, mmu-miR-200a-3p, mmu-miR-203-5p, mmu-miR-20a-5p, mmu-miR-324-3p, mmu-miR-434-3p, mmu-miR-680, mmu-miR-690, mmu-miR-9-5p
